Organism: Homo sapiens
Source: Probes & Drugs

Targets (8):
- LNPEP (leucyl and cystinyl aminopeptidase): cellular pActivity 7.22
- ERAP2 (endoplasmic reticulum aminopeptidase 2): biochemical pActivity 5.1
- AMPC: biochemical pActivity 4.8
- LAP (Laryngeal adductor paralysis): biochemical pActivity 5.82
- IL1RN (interleukin 1 receptor antagonist): cellular pActivity 6.84
- AGTR1 (angiotensin II receptor type 1): partial agonist; biochemical pActivity 5.9; cellular pActivity 6.39
- ANPEP (alanyl aminopeptidase, membrane): cellular pActivity 6.66
- ERAP1 (endoplasmic reticulum aminopeptidase 1): biochemical pActivity 4.1

Compound: ANGIOTENSIN IV
